Reactions specific to the hybrid N-glycan synthesis pathway
Rattus norvegicus, Reactome, Enrichment Map gene sets

Identifier: R-RNO-975574.1
Note: members projected from human orthologs

Genes (1):
- Mgat3 (beta-1,4-mannosyl-glycoprotein 4-beta-N-acetylglucosaminyltransferase)
